Organism: Macaca mulatta
Source: Gene Ontology annotations
Aspect: biological process
Evidence codes: IEA electronic annotation

Genes annotated directly (1):
- P2RY12 (purinergic receptor P2Y12): involved in, IEA

Further genes annotated to more specific terms (157):
PBX4, CLDN3, PMEL, FOXN4, CRYBA1, HDAC1, STRA6, INHBA, EFEMP1, MEGF11, NIPBL, SOX4, GDF3, THY1, MEIS1, CRYBB3, CHD7, ATF4, TBC1D32, SLC6A3, PDE6B, PTF1A, MEIS2, CYP1B1, RAB3GAP1,
NEUROD1, ADAMTS18, PAX6, SMARCA4, CRB2, RS1, PBX1, SMOC1, CRYBB2, LRP5, HIPK2, CRYGB, TSPAN12, ABCB5, LIM2, IFT122, SDK2, EPHA2, SLC39A5, OPN5, CRB1, MEIS3, TFAP2B, CRYGN, SMARCD3,
SH3PXD2B, PBX3, HIPK1, ATP8A2, CRYAA, FZD5, CLDN19, BFSP1, TGFB2, PDGFRA, CEP290, MAB21L2, ANGPTL7, PDGFRB, PAX4, FOXL2, SOX9, LOC711450, CRYBA4, NF2, CACNA1C, ACVRL1, CRYGD, SAXO6, TH,
PTPRM, DCX, NHS, ALDH1A3, RORB, PDE6A, SMG9, MAF, C11H12orf57, DZANK1, TMOD1, BMPR2, TDRD7, SAMD7, SIX3, PROX1, PRICKLE1, PXDN, FOXF2, TENM3, PHACTR4, SH3PXD2A, BMP7, DCLK1, PITX2,
ZHX2, ZNF513, LHX1, COL5A2, CRYGC, CRYGS, CRYGA, KDM2B, ARL6, SVEP1, CALB1, GPM6A, PBX2, CRYBB1, FREM2, SLC1A1, COL4A1, NRL, ZDHHC16, CNGA3, PLAAT3, BLOC1S3, MED1, RD3, A0A1D5QA68,
FBN1, KRT12, FBN2, SOX11, LOC696443, NEUROD4, HES5, SIPA1L3, CHRDL1, TBX2, PROM1, PROX2, FZD4, BMP6, DRD2, CRYBA2, FOXE3, MFAP5, PRSS56, ACTL6A, ATOH7, DLL1, SIX6, OPN4, ATF6,
RBP4, MAB21L1, COL5A1, RDH13, LCTL, C3, MFAP2

GO term: visual system development
The process whose specific outcome is the progression of the visual system over time, from its formation to the mature structure, including the eye, parts of the central nervous system (CNS) involved in processing of visual inputs, and connecting nerve pathways.
Identifier: GO:0150063
Parent terms: is a sensory system development
Child terms with annotated genes: eye development (156); vertebrate eye-specific patterning (1)
